Organism: Mus musculus (genes given as human orthologs)
Source: Harmonizome dataset Allen Brain Atlas Adult Mouse Brain Tissue Gene Expression Profiles
Set type: tissue
Association: gene-tissue associations by differential expression of gene across tissues
Measurement: gene expression by in situ hybridization

High expression (232):
CHRNG TUBE1 ZKSCAN2 MDGA2 CORO6 HIGD1A ASPG SART1 TIMM17A SMARCA2 JAKMIP2 SYNE4 DUSP28 PAX8 GXYLT1 STPG3 TACR2 RBIS GP2 APH1A MPP1 GNE PTGFR HIKESHI SH2D4A
TPMT TEN1 MYO1A HOXB5 POLM NOD1 RAB32 NAT9 STIP1 MICU3 GHRH SHROOM2 NAT10 CCT7 ADAM32 CBLIF TAS1R3 HOXA2 MAT1A CCDC102A POLD3 CLUH IL21R IMPG2 CYP2R1
VARS2 NUP54 SHLD2 PTPN7 GEN1 TNNI2 C5orf47 RGS10 TLK2 GSC CENPL CAMTA1 NR1H2 UBXN7 PIGO ING5 KLHL40 FMO4 CCDC68 INTS2 ATP9A SEMA5B OSGEPL1 HAL POC5
SMIM19 EIF4B NUBP1 PNKD TAF1B ADAM9 EVPL RILP RAB38 TRIM37 COQ3 ECI2 TROAP DCAF15 CDH7 BACC1 GLIS2 NKRF GPR63 TTC33 ALKBH6 SIT1 TBX20 GABPB1 FARSA
SLC34A1 DPP9 ANKRD16 LRP12 PRKD1 SPICE1 DDX25 NARS1 ASXL2 QTRT2 CDKN2AIP PIGX PRELID3A PROX2 PCDHB2 LYZL6 GFUS ZUP1 ALMS1 HOXC4 SCN4A CCL1 PFKFB3 TLCD3B SLC60A2
KCNAB3 LYSMD1 DHX38 AANAT RNF168 MAPK6 FAM151B TYMS ELMOD2 FBXO5 TSC1 RARRES1 ABCF2 MRPL45 CPN2 KARS1 ADAMTS5 IFFO1 THG1L EAF1 RNF4 HOXC6 FBXO7 ENGASE GIMAP1-GIMAP5
ZNF444 ITGB1BP2 MSH2 E2F4 INTS6L BNIP3 RTP1 HSD17B7 ERMARD ASIC5 DNMT3A FBXO24 SLC11A2 NDUFA12 MISP ANGPTL2 CST9L RHOT1 RNF157 TCAF2 DCLRE1A SFMBT2 CAPN7 UBQLN1 KAT2B
PTH1R PGP LRRIQ3 FBXO31 IKZF4 SCG5 RNF208 GMNN MIDEAS HJURP PSTK POFUT4 GUCA2A FASTKD1 SLC25A10 NR1I3 LYSMD2 AK8 TFAP2A MMRN2 SCRT1 FAM171A2 ZNF585A ZCWPW2 GOLT1B
REN C1orf216 ADAM7 LPCAT2 FBXW2 MBNL1 NKIRAS2 TRMT2B REPS1 LEPROTL1 ASB6 SURF1 RYR2 PLCD4 NR2C2AP ULK1 ZNRF2 RASSF4 KCNJ13 SLC6A16 KIAA2013 PPHLN1 PAX7 B3GALT5 ARSI
NSD1 ZNF280C FKBP2 TRPM2 GLRB SNPH P2RX3

Low expression (242):
KIF16B, DDB2, XRCC4, CPXM2, DYNLRB2, SUCO, SOX18, REC114, CHAC2, CES4A, TBC1D32, PDCD1, SMC1B, GAMT, SETDB2, POP1, SPCS1, CPA3, CFI, C10orf53, EGFL7, TSGA13, TMEM119, RTL6, ZBTB33,
OPLAH, KRAS, P4HA1, MIS12, LECT2, RAD51C, TOM1, UBE2A, TBC1D13, SLC25A42, KMT5B, SPRYD7, RNASE2, MN1, SCARF1, SLC44A5, MATN4, TNFSF4, ZCCHC9, CFAP74, DNAJC4, ST6GAL2, STAT6, NME7, VMAC,
TPM3, BANP, TRAPPC14, TPD52, CNPY4, APOLD1, TRAFD1, MAST3, LSR, ZNF648, FERMT2, AGR3, KRI1, WDR26, QPCT, SELENOW, SAP30BP, VPS52, C1QTNF2, PTGER2, MADD, ANXA13, SAMD11, EBP, RIN1,
TMEM154, CYC1, TAS2R10, CORT, MCRIP1, NPEPPS, UPB1, CYYR1, FERRY3, STXBP2, CALHM2, DCAF12, HACL2, ANAPC16, MCFD2, PRR14, ANG, FYB2, PRSS45P, TDRD5, FAM180A, TNNT1, NRARP, ATG13, KLK12,
ACYP1, DIAPH3, CHD3, PLB1, ZFP28, CDK20, SH3YL1, UBE2T, CNOT6L, AUP1, SYTL4, APOF, RNF169, SNAI1, COMMD3, CGA, PTK2, PANK1, PTPRN2, CHMP6, DUSP23, KCNMB4, CYP11A1, DGKG, GMEB1,
RAD9B, FXR2, CXCL12, SGCE, TFCP2L1, ENOX1, PPRC1, SELENOK, ADAMTS15, ZP2, NANOG, CCNJ, PKM, PRR23A, OCM, FAM229B, RAB33A, ZDHHC14, SRPX2, DAPK2, ARHGEF26, TCP11L2, CLPS, SMAD9, VCF1,
CYP7B1, ROPN1L, MERTK, FREY1, ISL2, OXCT1, CABP5, PACRGL, ELAPOR1, HNF1A, AFF1, MCM4, ITM2B, FMO1, SLC16A13, TMED7, DPEP1, ADIPOQ, PARD3B, SAXO5, SYCE3, EFCAB5, ATAD1, ARFGAP3, KIF2C,
IFIT1B, NUPR1, SPINK1, LYG2, FIBIN, HNF4G, TES, ADNP2, MYL6B, RCN3, PLCZ1, RHBDL1, NEDD8, BTBD7, PTH, HOOK1, ZNF565, MTFR1L, FGD6, TMEM164, CHSY1, C17orf58, EXOSC7, DOLPP1, HSD17B10,
NCOA3, SAYSD1, ZNF286A, PCBP4, ZFP92, ATPSCKMT, BATF3, SHISA2, EPB41L2, RPL11, MTMR4, MTTP, LLGL2, GIGYF2, POPDC1, UBE2K, PIANP, RNASEK, ATXN7L1, INPP5D, ILK, IVNS1ABP, KRTCAP3, PIK3C2A, LRRC8D,
NCBP3, CNKSR2, ALG8, KBTBD4, TMEM204, REG1A, EMSY, ARID1B, VPS26A, EHHADH, NHLRC3, SLC6A20, STX5, DPP4, PSMG3, KATNAL1, NR2F1

Set: r8 part of the trigeminal column
